Cell type: Eomesodermin homolog(EOMES)+ regulatory T cell type 1, Colorectum, Colorectal Cancer
Species: Homo sapiens
Database: CellMarker 2.0
Papers: Clonally expanded EOMES + Tr1-like cells in primary and metastatic tumors are associated with disease progression. Nature immunology 2021 (PMID 34017124)
Tissue: Colorectum
Condition: Colorectal Cancer

Marker genes (1):
- CHI3L2 (chitinase 3 like 2): experiment (PMID 34017124)
